# CCDC169-SOHLH2 (CCDC169-SOHLH2 readthrough)

Organism: Homo sapiens
Source: ChEA3 tissue library, endocrine glands
Content: genes co-expressed with the factor in samples of this tissue

Co-expressed genes (300):
DCDC2C, WASHC5, KLRC3, CALHM4, ATP6V1C1, ST13P21, WASHC2C, WASHC2A, RP11-365D23.2, RP11-1281K21.1, UBR5, OR10V2P, KISS1, MICU1, APOBEC4, TMEM74, GOLT1A, AFF4, RP11-430G17.1, OR2L13, OR2L2, RB1CC1, C8orf88, TNFRSF10D, CHM,
RP1-102G20.2, OGFOD1P1, RP11-686D22.7, FOXD4L6, AC079112.1, UAP1L1, TAS2R10, POU1F1, PIP5K1A, SLC23A1, FBXO28, RP11-456P18.2, RP11-361M10.3, RIMOC1, LAMP1, TNKS2, RP11-248C1.4, CLCA3P, RP11-119H12.4, TEX13D, LATS2, RC3H2, PPRC1, TRHR, ATP6V1H,
RP1-186E20.1, RP11-564C24.1, GNL3LP1, RAB5CP2, IMMP1LP3, AP5Z1, RP11-686D22.3, CEP162, CIAO2AP2, TAF2, PRDX3P3, POU5F1P4, NPM1P26, HNRNPC, TEAD1, AP000350.6, ASXL2, SLC25A44, TRIM60P19, WDR26, NUTM2E, ATF4, RGPD1, GLMP, ASS1P12,
SNX8, XRN1, CTD-2033A16.2, NPTN, RP11-697E2.7, LHX4, VPS41, RP11-463D19.2, REC114, CICP16, MRPS31P2, IQCJ, RP11-267N12.2, SAP18P3, KIDINS220, POU4F3, SNX25P1, AP001331.1, TP53INP1, RPL12P24, RP1-232L22__A.1, NOC3L, MTCO1P4, ZNF79, SLFN12,
LZTFL1, RP11-811O14.1, RP11-18B3.3, KRT8P29, NHLH1, TEX10, PEA15, RP11-45M22.4, CYP2T3P, AP004290.1, AC006355.3, ILDR2, NUDT17, WASHC4, BTF3P6, GTF2H1, IL31RA, RAB3GAP2, RP11-417N10.3, RP11-1006G14.5, TCF24, PSMA2P1, MFSD1, WNT8B, SLCO1B3,
TSC1, HELZ, POU5F1P3, RPS3AP2, RP11-46A10.8, RPS20P35, ASAP1, RP11-297K7.1, IRX2, KDM5C, CLK3P2, EPHA6, ALOXE3, LGALS8, MTND1P5, POU2F1, SNX16, ZFYVE26, PRPS1P2, RP1-102G20.4, MCOLN1, RP5-1065J22.4, HEXB, AEN, OR7E19P,
LRPPRC, HMGB1P7, SRSF3, PPP1R2P6, FREY1, KLRC2, ADAM11, RP11-144O23.8, ZSWIM8, RP11-205A8.3, CLDN24, DIP2B, GBF1, GBA1, AC007279.2, UHMK1, BAIAP2L2, IGF2R, CHRM4, OGA, SLC12A6, NDUFAF4P4, DVL2, SIGLEC18P, TRPM7,
MAP3K19, QSOX2, DIAPH3, RP11-640N20.6, MBNL2, SEBOX, CNTF, SNAPC1, RP11-20I23.3, TMEM95, KLHL24, DLX2, GHC-602D8.2, TAS2R9, VAMP7, FOXD3, ATP6V0D1, SLC25A6P5, PDC, OTP, AC004945.1, TCEA1P4, GALR2, CTB-179I1.1, TAS2R7,
ZNF207, SACK1G, RP11-46A10.6, LCE1B, MSANTD3, PAQR6, IMPDH1P4, TPTE2, ATF6, SEPTIN14P12, SPATA25, HRH1, ZBTB40, OSTM1, PABPN1L, CTSA, RNF185, GJB7, ARF4, HSPE1P22, IKZF5, RBM19, UCN, MIA2, SEC31B,
CD164, CTB-60B18.10, POMZP3, TRAPPC8, RP11-152F13.10, TMBIM6, KHDC4, UVRAG, KRT18P4, ASH1L, RP4-764D2.1, EFL1P1, AC090286.2, SMARCE1P3, ARL8B, CYCSP55, GCNT3, UBR4, CREB5, FERRY3, ERCC6L2, SFR1P2, VN1R11P, UTP20, DMRTA1,
ATP13A3, NDUFB9P1, UBN1, CCDC17, FOXD4L1, PLD6, CLIC4P2, MARK2P6, SEPHS1P4, CAMSAP2, OVGP1, NLGN1, CLEC4A, AKAP8P1, FOXD4, KDM5B, EDA2R, PHF20L1, RP11-392O18.2, TIGD6, YTHDC1, LY96, TRPC6P1, TGIF2P1, ATG14,
OR5AU1, ABCA12, TAF5, KRT16P4, NFATC1, VHLL, MRPS15P1, SPNS1, KARS1P2, CTNS, SLC3A2, VSTM1, KYAT1, ATP6V0E1, RP11-349G13.3, TTC24, GPR152, ATG3, RP11-761B3.1, ZNF322P1, SLC43A1, NEMP1, FNIP1, OR2L5, SH2D5
